Organism: Rattus norvegicus
Source: Gene Ontology annotations
Aspect: molecular function
Evidence codes: IDA direct assay

Genes annotated directly (1):
- Nptxr: enables, IDA PMID:9261167

GO term: pentraxin receptor activity
Combining with a pentraxin and transmitting the signal from one side of the membrane to the other to initiate a change in cell activity.
Identifier: GO:0008029
Synonyms: pentaxin receptor
Parent terms: is a opsonin receptor activity
